GO term: 1,4-dihydroxy-2-naphthoate polyprenyltransferase activity
Species: Arabidopsis thaliana
Database: Gene Ontology annotations
Description: Catalysis of the reaction: 1,4-dihydroxy-2-naphthoate + an all-trans-polyprenyl diphosphate + H+ = a 2-demethylmenaquinol + CO2 + diphosphate.
Identifier: GO:0046428
Synonyms: 1,4-dihydroxy-2-naphtoate prenyltransferase activity
Parent terms: is a prenyltransferase activity
Aspect: molecular function
Evidence codes: ISS sequence or structural similarity

Genes annotated directly (1):
- ABC4 (UbiA prenyltransferase family protein): enables, ISS PMID:15686525
